Disease: Juvenile psoriatic arthritis
Species: Homo sapiens
Database: DisGeNET, all sources
UMLS: C3714758
Class: Disease or Syndrome

Score 0.3 or more (131):
ACP3 ADCY7 ALOX12 AQP9 AREG RERE BTG1 C8B CALD1 CD8B CD14 CLU CREM CTLA4 DAPK1 GADD45A DDIT3 HBEGF DUSP1 DUSP2 DUSP4 EGF EGR1 ELF2 CTTN
ETV6 FCGR1A FOS FOSB FOSL2 GMPR GNG11 GP1BB CXCL1 H2AC8 NRG1 HSPA6 IGF1R IL1RN CXCR2 ITGA2B ITGB5 JUN KCNJ15 KRAS LPP SMAD3 MAP2 MSN NR4A2
OLR1 OSM PER1 PGM5 PLAUR PLOD2 MAPK1 PROS1 SLC2A3 SLC11A1 STAT3 STIM1 TCF7L2 TFDP1 TFPI THBS1 TNFAIP6 TUBB2A UBE2E1 RNF103 CXCR4 NR4A3 DYSF H2BC8 MAD1L1
TNFRSF10C CD83 KLF4 B4GALT5 PCYT1B UBE3C MTSS1 FCHSD2 RHOBTB1 PLK2 WASF3 FAXDC2 BTG3 PACSIN2 R3HDM2 TNIK BLTP3B AVL9 TTLL5 STAB1 KAT6B MAFF TNFAIP8 SIPA1L1 FOXP1
ASAP1 MEX3C MS4A4A WWOX RBM47 FAM20A ETNK1 ZFAND3 HERPUD2 NDEL1 SH3BGRL2 AKAP19 MAML2 ACRBP AOPEP MIR22HG SLC22A16 ANKRD9 BEND2 CMTM2 SIK1 RASGEF1B CAMSAP1 ZFC3H1 APOBEC3A
C9orf72 JMJD1C NEAT1 TREML1 LILRA5 MYZAP

Score below 0.1, mostly text-mined (7):
DDR1, HLA-DRB1, MBL2, MEFV, TNF, ERAP1, IL23R
